Urine-derived stem cell, Urine
Homo sapiens, CellMarker 2.0

Papers: Skeletal myogenic differentiation of human urine-derived cells as a potential source for skeletal muscle regeneration. Journal of tissue engineering and regenerative medicine 2014 (PMID 24945524) | Effects of the donor age on proliferation, senescence and osteogenic capacity of human urine-derived stem cells. Cytotechnology 2017 (PMID 28409292)
Tissue: Urine
Condition: normal

Marker genes (16):
- CD14 (CD14 molecule): experiment (PMID 24945524)
- CD24 (CD24 molecule): experiment (PMID 24945524)
- CD34 (CD34 molecule): experiment (PMID 24945524, 28409292)
- CD44 (CD44 molecule (IN blood group)): experiment (PMID 24945524)
- ENG (endoglin): experiment (PMID 24945524, 28409292)
- ITGB1 (integrin subunit beta 1): reported as CD29; experiment (PMID 24945524)
- KIT (KIT proto-oncogene, receptor tyrosine kinase): reported as CD117; experiment (PMID 24945524)
- MCAM (melanoma cell adhesion molecule): reported as CD146; experiment (PMID 24945524, 28409292)
- NT5E (5'-nucleotidase ecto): reported as CD73; experiment (PMID 24945524, 28409292)
- PECAM1 (platelet and endothelial cell adhesion molecule 1): reported as CD31; experiment (PMID 24945524)
- POU5F1 (POU class 5 homeobox 1): experiment (PMID 28409292)
- PROM1 (prominin 1): reported as CD133; experiment (PMID 24945524)
- PTPRC (protein tyrosine phosphatase receptor type C): reported as CD45; experiment (PMID 24945524, 28409292)
- SSEA-4: experiment (PMID 24945524)
- STRO-1: experiment (PMID 24945524, 28409292)
- THY1 (Thy-1 cell surface antigen): reported as CD90; experiment (PMID 24945524, 28409292)
